microRNA set: negative regulation of DNA ligase activity (GO:1904876)
Species: Homo sapiens
Database: miEAA, GO Annotations indirect mature

microRNAs (27):
hsa-miR-1238-3p, hsa-miR-1273h-5p, hsa-miR-183-3p, hsa-miR-218-5p, hsa-miR-30b-3p, hsa-miR-30c-1-3p, hsa-miR-30c-2-3p, hsa-miR-3200-5p, hsa-miR-361-5p, hsa-miR-3689a-3p, hsa-miR-3689b-3p, hsa-miR-3689c, hsa-miR-374a-3p, hsa-miR-425-3p, hsa-miR-4452, hsa-miR-4494, hsa-miR-4670-3p, hsa-miR-499b-5p, hsa-miR-513b-5p, hsa-miR-548b-3p, hsa-miR-5705, hsa-miR-670-3p, hsa-miR-6771-5p, hsa-miR-6779-5p, hsa-miR-6780a-5p,
hsa-miR-6788-5p, hsa-miR-887-5p
